Organism: Caenorhabditis elegans
Source: WormEnrichr library Phenotypes WormBase 2018
Set type: genes associated with a phenotype

Genes (20):
atm-1, C06A1.9, cdc-48.1, cnx-1, crp-1, crt-1, dnj-7, ero-1, ire-1, kgb-1, pek-1, pmk-1, rnf-121, shc-1, smut-1, uggt-1, uggt-2, vhp-1, xbp-1, Y32F6B.5

Set: tunicamycin hypersensitive WBPhenotype:0001724
